Phenotype: ommatidial cluster
Species: Drosophila melanogaster
Database: FlyBase phenotype annotations (phenotypic class, or the anatomical structure affected)

Genes whose perturbation gives this phenotype (1):
- Arr1 (Arrestin 1): Arr1<2> PMID:16213818; Arr1<1> PMID:16213818
